negative regulation of cytotoxic T cell differentiation
Rattus norvegicus, Gene Ontology annotations

Any process that stops, prevents, or reduces the frequency, rate or extent of cytotoxic T cell differentiation.

Identifier: GO:0045584
Synonyms: down regulation of cytotoxic T cell differentiation; down-regulation of cytotoxic T cell differentiation; downregulation of cytotoxic T cell differentiation; negative regulation of cytotoxic T lymphocyte differentiation; negative regulation of cytotoxic T-cell differentiation; negative regulation of cytotoxic T-lymphocyte differentiation
Parent terms: is a negative regulation of T cell differentiation; is a regulation of cytotoxic T cell differentiation
Regulates: negatively regulates cytotoxic T cell differentiation
Aspect: biological process
Evidence codes: ISO sequence orthology

Genes annotated directly (1):
- Lilrb4 (leukocyte immunoglobulin like receptor B4): involved in, ISO
